Organism: Homo sapiens
Source: GenCC gene-disease validity submissions

Genes (1):
- GPC6 (glypican 6): moderate (autosomal recessive, Ambry Genetics); strong (autosomal recessive, Labcorp Genetics (formerly Invitae)) PMID:119150 PMID:250308; supportive (autosomal recessive, Orphanet) PMID:19481194; strong (autosomal recessive, G2P) PMID:19481194; 1 more

Disease: autosomal recessive omodysplasia
Identifier: MONDO:0009779
